Organism: Mus musculus
Source: miEAA, GO Annotations indirect mature

microRNAs (3):
mmu-miR-124-3p, mmu-miR-15a-5p, mmu-miR-17-5p

microRNA set: regulation of ERK5 cascade (GO:0070376)
